Organism: Homo sapiens
Source: DSigDB
Evidence: PubChem bioassay activity

Targets (16):
- AHR (aryl hydrocarbon receptor): AhR Potency (uM) 13.3332 uM; Potency 13.3332 uM; Potency 13.755 uM; AhR Potency (uM) 16.5803 uM
- AR (androgen receptor): Ratio Potency (uM) 42.2397 uM; Ratio Potency (uM) 48.9722 uM
- CFTR (CF transmembrane conductance regulator)
- ESR1 (estrogen receptor 1): Potency 2.1132 uM; Potency 2.169 uM; Potency 2.446 uM; Potency 3.1623 uM
- HBB (hemoglobin subunit beta): Potency 15.8489 uM; Potency 19.9526 uM
- MAPT (microtubule associated protein tau): Potency 3.9811 uM; Potency 12.5893 uM
- MLLT3 (MLLT3 super elongation complex subunit)
- NFE2L2 (NFE2 like bZIP transcription factor 2): Ratio Potency (uM) 18.8322 uM; Potency 19.3312 uM; Ratio Potency (uM) 20.9795 uM; Potency 26.6011 uM
- NR0B1 (nuclear receptor subfamily 0 group B member 1)
- NR1H4 (nuclear receptor subfamily 1 group H member 4): Potency 39.8107 uM; Potency 48.9722 uM
- NR1I2 (nuclear receptor subfamily 1 group I member 2): Potency 7.9433 uM
- NR3C1 (nuclear receptor subfamily 3 group C member 1)
- PLA2G3 (phospholipase A2 group III)
- PPARG (peroxisome proliferator activated receptor gamma)
- SENP8 (SUMO peptidase family member, NEDD8 specific)
- TDP1 (tyrosyl-DNA phosphodiesterase 1): Potency 9.4411 uM; Potency 10.5931 uM

Compound: Phenazopyridine hydrochloride
